Organism: Homo sapiens
Source: Enrichr library Rummagene kinases
Set type: gene sets mined from supplementary tables of open-access papers
Resource: https://rummagene.com/

Genes (26):
ZNG1A, CASP8, MPRIP, TCF25, TRIM59, DCLRE1C, NR2C2, STAT3, CCZ1B, ZNG1E, HLA-DRB1, PARG, ZNG1F, AKAP9, NIPBL, FAM228B, SOX2, ZNG1C, HLA-DRB4, KDM5C, MSH6, CCZ1, HLA-DRB3, HLA-DRB5, ZNG1B,
ETAA1

Set: PMC5908809-41467 2018 3987 MOESM9 ESM.xlsx-SNK-6-Gene PLK2
Study: PMC5908809
